# leukodystrophy

Organism: Rattus norvegicus
Source: Alliance of Genome Resources disease annotations
Evidence codes: IEA electronic annotation

A cerebral degeneration characterized by dysfunction of the white matter of the brain.

Associated genes (11):
- Eif2s3y (eukaryotic translation initiation factor 2, subunit 3, structural gene Y-linked): implicated via orthology, IEA based on GCD11 (Sce)
- Aars1 (alanyl-tRNA synthetase 1): implicated via orthology, IEA based on AARS1 (Hsa)
- Acer3 (alkaline ceramidase 3): implicated via orthology, IEA based on YDC1 (Sce), YPC1 (Sce)
- Polr1d (RNA polymerase I and III subunit D): implicated via orthology, IEA based on RPC19 (Sce)
- Eif2s3 (eukaryotic translation initiation factor 2 subunit gamma): implicated via orthology, IEA based on GCD11 (Sce)
- Eif2s2 (eukaryotic translation initiation factor 2 subunit beta): implicated via orthology, IEA based on SUI3 (Sce)
- Fbp2 (fructose-bisphosphatase 2): implicated via orthology, IEA based on FBP2 (Hsa)
- Dars2 (aspartyl-tRNA synthetase 2 (mitochondrial)): implicated via orthology, IEA based on MSD1 (Sce)
- Sdha (succinate dehydrogenase complex flavoprotein subunit A): implicated via orthology, IEA based on SDH1 (Sce)
- Eif2s1 (eukaryotic translation initiation factor 2 subunit alpha): implicated via orthology, IEA based on SUI2 (Sce)
- Clcn2 (chloride voltage-gated channel 2): implicated via orthology, IEA based on Clcn2 (Mmu)

Further genes annotated to more specific terms (70):
Acox1, Timp1, Csf1r, Hycc1, Gprc5b, Lmnb1, Htra1, Hikeshi, Cldn11, Rnaset2-ps1, Aars2, Tmem163, Elovl1, Aspa, Plp1, Degs1l2, Polr3b, Polr3k, Elovl7, Hepacam, Sod2, Mlc1, Aqp4, Acbd5, Atp11a,
Degs1, Tmem106b, Hycc2, Rars1, Polr3a, Tubb4a, Aimp1, Eif2b4, Mal, Degs1l1, Eprs1, Pycr2, Hspd1l1, Tmem63a, Gfap, Mmp10, Lsm7, Aimp2, Acsbg1, Eif2b3, Cst3, Eif2b5, Notch3, Pex5, Abcd2,
Acsbg2, Mmp2, Rnaset2, Hspd1, Nkx6-2, Ufm1, Lamb1, Polr1a, Vps11, Eif2b2, Abcd3, Gjc2, Eif2b1, Abcd1, Slc35b2, Acsbg3, Rnf220, Mmp9, Cnp, Polr1c

Identifier: DOID:10579
Parent terms: is a cerebral degeneration
Child terms with annotated genes: adult onset demyelinating leukodystrophy (1); hypomyelinating leukodystrophy (32); leukoencephalopathy with vanishing white matter (5); progressive leukoencephalopathy with ovarian failure (1); adult-onset leukoencephalopathy without lacunae (1); early childhood-onset progressive leukodystrophy (1); autosomal dominant adult-onset leukodystrophy without amyloid angiopathy (1); leukodystrophy and cerebellar atrophy (1); spastic ataxia 8 (1); megalencephalic leukoencephalopathy with subcortical cysts (4); adult-onset leukoencephalopathy with axonal spheroids and pigmented glia (1); retinal dystrophy with leukodystrophy (1); RNASET2-deficient cystic leukoencephalopathy (2); adrenoleukodystrophy (14); CADASIL (2); Canavan disease (2); Alexander disease (1)
